Gene list: PMC7316257-pone.0233899.s011.xlsx-AR Regulated Genes-Genes AR
Species: Homo sapiens
Database: Enrichr library Rummagene transcription factors
Study: PMC7316257
Set type: gene sets mined from supplementary tables of open-access papers
Resource: https://rummagene.com/

Genes (1120):
AADAT, ABAT, ABCA12, ABCC1, ABCC4, ABCD3, ABCF3, ABHD2, ABHD3, ACACA, ACAD8, ACADL, ACIN1, ACOT1, ACOT2, ACOX1, ACSL3, ACTA2, ADAM32, ADAMTS1, ADAMTS8, ADARB1, ADAT2, ADGRL1, ADM2,
ADPGK, ADRA2A, AFF3, AGPAT5, AGR2, AHNAK, AKAP1, AKAP12, AKIRIN1, ALDH1A3, ALDH1B1, ALDH1L2, ALDH3A2, ALG10, ALG10B, ALG14, ALG6, AMACR, AMIGO3, AMMECR1, ANGPT2, ANK1, ANKFY1, ANKH, ANKRD37,
ANXA5, AP1B1, AP1G1, AP3S2, APIP, APLN, APPBP2, AR, ARF1, ARF4, ARFGAP3, ARFIP1, ARFIP2, ARHGAP1, ARHGAP5, ARID5B, ARIH1, ARL1, ARL4A, ARL5B, ARRDC1, ARSG, ASAP1, ASCC3, ASNS,
ASRGL1, ATAD2, ATAD2B, ATE1, ATF7IP2, ATP11B, ATP1A1, ATP5MC1, ATP5PD, ATP6V0A2, ATP6V0D1, ATP6V0E1, ATP6V1C1, ATP6V1D, ATP7B, ATP8B2, ATR, AVPR1A, AZGP1, B2M, B3GALNT2, BAALC, BABAM2, BBS4, BBX,
BCAP29, BCAT1, BMPR1A, BMPR1B, BOP1, BORA, BPNT2, CA13, CA3, CAB39L, CADPS2, CALU, CAMK1, CAMKK2, CANT1, CANX, CAP2, CAPZB, CASP6, CBLL1, CBLL2, CBR3, CCDC138, CCDC141, CCDC15,
CCDC77, CCDC90B, CCL8, CCNQ, CCNYL1, CCNYL2, CCNYL3, CD44, CD47, CD74, CDC14B, CDC14C, CDC23, CDC25A, CDC42BPA, CDC45, CDCA8, CDCP1, CDIN1, CDK6, CDYL2, CENPN, CEP43, CEP57L1, CEP70,
CERT1, CETN3, CFLAR, CHAC2, CHAF1B, CHD1L, CHD7, CHEK1, CHKA, CHRNA2, CHRNA5, CKB, CLDN12, CLDN8, CLEC11A, CLEC16A, CLGN, CLIP2, CLPTM1L, CMAS, CNDP2, CNN2, CNN3, CNTNAP2, CNTRL,
COG3, COG5, COL12A1, COPS3, COPS8, COQ10B, CPEB3, CRADD, CREB1, CREB3L2, CREB3L4, CRELD2, CREM, CRIM1, CRISPLD1, CRISPLD2, CRLS1, CRNKL1, CROT, CRY1, CRYM, CSGALNACT2, CSK, CSMD1, CSNK1A1,
CSRNP1, CSRP2, CSTF2T, CTDSPL2, CTH, CTSL, CTSO, CTSV, CUL5, CXCR4, CYB5A, CYBC1, CYP2U1, CYRIA, DAGLA, DAGLB, DBI, DCAKD, DCN, DCXR, DDX18, DDX55, DEGS1, DERL2, DERL3,
DGKA, DGKG, DGKZ, DHCR24, DHCR7, DHODH, DHRS2, DHX35, DIAPH1, DIDO1, DIMT1, DIPK2A, DLC1, DLG2, DNAH7, DNAJB9, DNAJC1, DNAJC10, DNAJC3, DNAL1, DNM1L, DNM2, DNMT1, DOCK7, DOCK8,
DPM3, DPYSL3, DRG2, DSG2, DSN1, DTNA, DUSP10, DUSP4, DYNLL2, E2F1, E2F5, EAF2, EBP, EDC3, EDEM1, EDEM3, EEF2K, EFNA1, EFNA5, EHD4, EIF2S1, EIF3I, ELAPOR2, ELF1, ELK4,
ELL2, ELMO2, ELMOD2, ELOC, ELOVL5, ELOVL6, ELOVL7, EML1, ENDOD1, ENDOG, EPB41L4A, EPHX2, EPN2, EPS15, EPS15L1, ERG28, ERGIC2, ERI1, ERMARD, ERN1, ERRFI1, ESYT2, ETF1, EXOC6, EXOSC2,
EXOSC3, EXTL2, EYA3, EZR, F3, F5, F8, FADS1, FADS2, FAM107B, FAM135A, FAM3C, FAM91A1, FAR1, FARSB, FASN, FASTKD2, FBXL8, FBXO28, FBXO31, FBXO38, FBXO8, FBXW2, FDFT1, FECH,
FEN1, FERMT2, FGD4, FHDC1, FHL2, FKBP5, FMO5, FNBP1L, FOXRED2, FPGS, FRK, FRYL, FTSJ3, FUCA2, FUNDC1, FUT4, FXYD3, FYRD1, FZD1, FZD5, G3BP1, G3BP2, GAB2, GAB4, GADD45B,
GADD45G, GALE, GALK2, GALM, GBA2, GBF1, GBP1, GBP2, GBP3, GCNT1, GCNT2, GDI2, GEMIN6, GFM1, GHR, GINS2, GINS3, GJA1, GLB1L2, GLIPR2, GLRX2, GLRX3, GMPPA, GMPPB, GNA12,
GNAI3, GNB4, GNMT, GOLGA2, GOLGA4, GOLM1, GOLPH3, GPD2, GPI, GPM6B, GPR37, GPT2, GREB1, GRHL1, GRPEL2, GSR, GTF2A1, GTPBP3, GUCY1A1, H2AC21, H2BC5, HAPLN3, HAUS6, HDGFL3, HEBP2,
HEG1, HELLS, HERC3, HERC4, HERPUD1, HES6, HEXB, HGD, HIF1AN, HIVEP1, HK1, HK2, HLA-DQB1, HLA-DQB2, HLX, HM13, HMGB3, HMGCR, HMGCS1, HNRNPAB, HNRNPD, HOMER2, HOOK3, HOPX, HOXA11,
HPGD, HS3ST1, HSD17B10, HSD17B4, HSD17B7, HSD3B7, HSPA2, HTRA1, IDH1, IFNAR1, IFNGR1, IFRD2, IFT57, IGF1, IGF1R, IL10RB, ILF3, IMPDH1, INIP, INPP4B, INSIG1, INTS10, IQCB1, IQGAP2, IQGAP3,
ISG20, ISOC2, ITGA10, ITGAV, ITGB1, JAG1, JPH1, JPT1, KBTBD8, KCMF1, KCNMA1, KCNN2, KCNQ5, KCTD3, KCTD6, KCTD9, KDELR2, KIAA0232, KIAA0586, KIF20A, KIFAP3, KLF15, KLF4, KLHL20, KLHL8,
KLK1, KLK4, KMT5A, KPNA1, KRT19, KRT5, KRT8, KYAT3, L3MBTL3, LAMA1, LAMC1, LAMP3, LANCL2, LCP1, LDLR, LDLRAD3, LGI2, LIFR, LIMCH1, LIN7A, LIN7B, LMAN1, LMNB1, LMO7, LONRF1,
LPAR3, LPIN1, LPL, LRATD2, LRCH1, LRIG1, LRP12, LRRC40, LRRC59, LRRC8A, LRRC8B, LRRCC1, LRRFIP2, LSS, LYPLAL1, MAF, MAFB, MAGOHB, MAGT1, MAK, MALT1, MAOA, MAP2, MAP2K4, MAP3K6,
MAP3K7, MAP7D1, MAPK6, MAPRE1, MARS2, MARVELD2, MAT2A, MBD2, MBNL1, MBOAT2, MCCC2, MCEE, MCM2, MCM3, MCM4, MCPH1, MCUB, MCUR1, MECR, MELK, MEMO1, MERTK, MESP1, METTL21A, MFF,
MFN1, MGAT2, MICAL1, MICAL2, MID1IP1, MIGA1, MIX23, MKRN2, MLH1, MLPH, MMAA, MMAB, MMP10, MOCOS, MOSPD1, MPHOSPH10, MPHOSPH9, MPZL1, MPZL2, MRFAP1, MRFAP1L1, MRPL17, MRPL33, MRPL4, MRPL42,
MRPS18A, MRPS23, MRPS25, MRPS26, MRPS28, MRPS35, MSH6, MTERF1, MTHFD1, MTHFS, MTIF2, MTM1, MTMR1, MTMR2, MTMR6, MYBL1, MYBPC1, MYDGF, MYO5C, NAAA, NAALADL2, NAMPT, NANS, NAT1, NAT2,
NCAPD3, NCAPG, NDC1, NDFIP2, NDRG1, NEBL, NEDD4L, NELFCD, NETO2, NFIB, NFIC, NFKBIA, NHERF1, NIBAN1, NID1, NIF3L1, NKX3-1, NNMT, NNT, NOL8, NOLC1, NOP16, NOSTRIN, NPR3, NR2C1,
NR2F2, NR4A1, NRDC, NSMAF, NT5DC1, NT5DC3, NTAQ1, NUDT16L1, NUDT9, NUP58, NUP98, NXN, NXPE3, ODC1, OFD1, OLA1, ORC1, ORM1, ORM2, OSBPL2, OSGIN2, OST4, OTUD1, OTUD6B, OTUD7B,
OTULINL, PABIR1, PACS1, PAIP2B, PAK1IP1, PALS1, PAPSS1, PAQR5, PARM1, PASK, PBX3, PC, PCGF6, PCMTD2, PCYOX1L, PDE12, PDE9A, PDIA4, PDIA5, PDK3, PDK4, PDS5B, PDSS1, PDZRN3, PEA15,
PER1, PEX10, PEX3, PFKFB2, PGC, PGGT1B, PGM2, PGM3, PHACTR2, PHACTR4, PHB1, PHF19, PHF6, PHF8, PHLDB2, PIAS1, PICALM, PIGH, PIGK, PIGM, PIH1D1, PIK3AP1, PINX1, PITPNA, PKNOX1,
PLA1A, PLEK2, PLEKHA6, PLEKHB2, PLEKHG1, PLPP1, PLPP6, PMEPA1, PMVK, PNP, PNPO, PNPT1, POLA1, POLR1B, POLR3A, POLR3E, POP1, POT1, POU6F1, PPARGC1B, PPAT, PPFIA3, PPFIBP1, PPFIBP2, PPIA,
PPIF, PPM1A, PPM1K, PPP1CB, PPP4R3A, PPTC7, PRDM4, PRDX6, PREX2, PRIM2, PRKAR2A, PRKAR2B, PRKCA, PRKCH, PRMT2, PSMC2, PSMD8, PSPH, PTCH1, PTGER4, PTK2B, PTP4A1, PTPN1, PTPN21, PTPN9,
PTPRG, PTPRM, PTPRZ1, PUS7, PUS7L, PWWP3B, PYCR2, PYGB, PYM1, RAB11FIP5, RAB14, RAB1A, RAB27A, RAB3B, RAB3IP, RAB4A, RAB5IF, RAD51, RAD54B, RALBP1, RALGPS2, RALY, RAPGEF5, RARB, RARS2,
RASA2, RASSF1, RASSF3, RBBP8, RBM25, RBPMS, RC3H2, RCBTB1, RCC1, RDH10, REP15, RER1, RFC3, RFESD, RFT1, RGMB, RGS2, RGS4, RGS5, RHBDD1, RHBDF2, RHOB, RHOBTB3, RHOF, RHOU,
RIC8B, RIOK1, RMC1, RNF135, RNF14, RNF148, RNF181, RNGTT, ROR1, RPA3, RPIA, RPL29, RPL5, RPN1, RPP40, RRBP1, RRP15, RSU1, RTN4IP1, RXYLT1, S100A11, SARM1, SASH1, SAT1, SCAP,
SCFD2, SCMH1, SCOC, SDF2L1, SDHAF3, SDK1, SEC14L2, SEC22C, SEC24A, SEC24B, SEC24D, SEC61A1, SEH1L, SEL1L, SELENOP, SELENOT, SERP1, SERTAD3, SETBP1, SETD3, SFR1, SH3BP4, SH3GLB1, SH3RF2, SHMT2,
SHROOM3, SKA1, SLAIN2, SLC15A2, SLC16A6, SLC17A5, SLC1A1, SLC1A3, SLC1A5, SLC20A1, SLC22A5, SLC23A2, SLC25A20, SLC25A25, SLC25A30, SLC25A33, SLC25A37, SLC26A3, SLC29A1, SLC29A2, SLC2A1, SLC2A14, SLC2A3, SLC2A9, SLC30A7,
SLC35B4, SLC35D4, SLC35F2, SLC36A1, SLC39A10, SLC39A14, SLC39A3, SLC39A6, SLC39A7, SLC3A2, SLC41A1, SLC44A4, SLC44A5, SLC45A3, SLC47A1, SLC47A2, SLC4A4, SLC4A7, SLC5A3, SLC68A1, SLC71A2, SLC7A5, SLCO2A1, SLF1, SLFN11,
SLFN13, SMAGP, SMAP1, SMPD2, SMS, SNAI2, SNAPC2, SND1, SNTB2, SNU13, SNX25, SOCS2, SOD2, SORD, SOX9, SPATA13, SPCS2, SPCS3, SPDEF, SPECC1L, SPOCK1, SPOUT1, SPRED1, SPTB, SQLE,
SREBF2, SRPRB, SSR1, SSR3, SSX2IP, ST3GAL4, ST6GALNAC1, ST8SIA6, STAG1, STARD3NL, STC2, STEAP3, STEAP4, STIL, STK17B, STK39, STOML1, STRN3, STYK1, SUPT16H, SV2A, SYBU, TACC2, TAF1A, TAF4B,
TASP1, TAX1BP3, TBC1D1, TBC1D15, TBC1D16, TBC1D32, TBC1D4, TBC1D8, TBK1, TCF21, TENT5C, TERF2IP, TEX2, TFB1M, TGFBR3, TGM2, THBS1, THOC5, THRAP3, THUMPD1, THYN1, TIMCC, TIMM21, TIMM44, TIPARP,
TM2D2, TM4SF1, TMC6, TMCC3, TMED5, TMEFF2, TMEM109, TMEM14A, TMEM14B, TMEM14C, TMEM14DP, TMEM14EP, TMEM161A, TMEM181, TMEM209, TMEM243, TMEM268, TMEM39A, TMEM41B, TMEM50B, TMEM68, TMEM70, TMEM79, TMEM87B, TMPRSS2,
TMTC2, TMX4, TNFAIP3, TNFRSF10A, TNFRSF10B, TNFRSF10C, TNFRSF10D, TNFSF4, TNPO1, TNS3, TOE1, TOM1L2, TONSL, TOR1AIP1, TPD52, TPM1, TRAF5, TRAFD1, TRAM1, TREX1, TRIM33, TRIM36, TRIM47, TRIM52, TRIP13,
TRPM8, TSC2, TSC22D1, TSEN15, TSKU, TSLIG3B, TSPYL2, TSPYL4, TTC12, TTC33, TTLL12, TUB, TUBA3C, TUBA3D, TUT7, TWSG1, TXNDC16, TXNRD1, TYMS, UAP1, UBE2E2, UBE2G1, UBE2H, UBE2J1, UBE2N,
UBE2NL, UBXN2B, UCHL5, UGT8, UQCC2, USP18, USP28, USP33, USP41P, USP43, USP5, UTP15, UTP23, UTP4, VAPA, VCL, VDR, VEGFA, VIPR1, VLDLR, VPS26B, WASHC3, WDFY2, WDFY4, WDR41,
WDR55, WDR76, WFS1, WIPI1, WSB2, WWC1, WWTR1, XKR6, XPNPEP1, XPR1, YAE1, YDJC, YIPF1, YOD1, YTHDC2, YTHDF3, YWHAQ, ZBTB1, ZBTB10, ZBTB16, ZBTB24, ZC3H14, ZC3HAV1, ZDHHC9, ZFP36L1,
ZFP36L2, ZFYVE26, ZMIZ1, ZNF267, ZNF268, ZNF280C, ZNF385B, ZNF484, ZNF551, ZNF592, ZNF652, ZNF667, ZNF706, ZNF836, ZNF841, ZNF880, ZNRF2, ZRANB2, ZWINT, ZZEF1
